Gene list: GOBP_NEGATIVE_REGULATION_OF_IMMUNE_SYSTEM_PROCESS
Species: Mus musculus
Database: MSigDB 2026.2.Mm, GO biological process
Description: negative regulation of immune system process
Exact source: GO:0002683

Members (595):
Tmem178, Angpt1, Clnk, Gramd4, Gpr17, Pik3r1, Cd200r1, Pag1, Drd2, Bcr, Irgm1, Ptpn6, Psma1, Zdhhc18, Ahr, Tmem176a, Apod, Shh, Fstl3, Hspb1, Cyp19a1, Pibf1, Btn2a2, Tnfsf4, Hfe,
Prdm1, Nlrp4f, Oas1a, Tsc22d1, Fcgr2b, Prmt5, Myc, Ctla4, A2m, H2-Ob, Rara, Dlg1, Zpbp2, Ogt, Hoxa7, Scgb1a1, Lag3, Pdcd1lg2, Mif, Emilin1, Nlrp4c, Thy1, Pkn1, Pvr, Nmi,
Pld3, Tafa3, Gpnmb, Pdpk1, Slit2, Dpp4, H2-Aa, Erbin, Wasl, Banf1, Nck1, Rab44, Pglyrp2, Il4i1, Bpifb1, Gpr108, Cblb, Pik3ap1, Tnfrsf21, Marchf7, Gpr18, Cep63, Tsc22d3, Skint2, Fam76b,
Nfkbid, Tmem176b, Trim21, Rps19, Cr2, Socs5, Fbxw7, Dapl1, Apcs, Pglyrp4, Tarbp2, Dusp1, Tigit, Il4, Zbtb46, Fam120a, Tgfb1, Acod1, Cd200, Oas1e, Cul4a, Mmp12, Cebpb, Ihh, Fgl2,
Muc4, Casp3, Ifnb1, Ccn3, Cd96, Flt3, Trex1, Nod2, Plcb1, Prnp, Serpinb9c, Thoc5, Lrfn5, Tnfsf18, Cd276, Ufl1, Adipoq, Ido1, Cx3cl1, Ikbip, Il12b, Hmgb1, Tnfaip6, Gpx1, Oas1d,
Zc3h12a, Mefv, Prkaa1, Zfp35, Serpinb9, Atm, Crk, Pglyrp1, Havcr2, Il33, Jak3, Ptpn22, Ptger4, Spi1, Slc4a2, Tff2, Sqstm1, Sell, Rnf170, Cactin, Il7r, Zdhhc9, Spn, Ptpn2, Trim32,
Sox9, Smurf1, Apoa1, Ada, Frk, Sdc4, Clec2d, Fcrl5, Tnfrsf11b, Tnfrsf13b, Trim30a, Psmb4, Adora2a, Bcl6, Cd55b, Otop1, Aurkb, Igtp, Mafb, Lst1, Arrb2, Cd44, Nme1, Dusp10, Trim11,
Syvn1, Plcl2, Tnfrsf4, Tlr6, Irak3, Usp38, Fas, Runx3, Sec14l1, Rab7b, Serpinb9d, Usp5, Fbxl2, Siglech, Dnaja3, Trib1, Dab2ip, Tob2, Gigyf2, Riok3, Mad1l1, Oas3, Laptm5, Il3, Cnot7,
Clec2i, Oas1c, Isg15, Ppp3cb, Serpinb9e, Socs1, Tkfc, Pparg, Cuedc2, Ywhae, Tjp2, Sla2, Cnr1, Gpr137, Ptprs, Ifi207, Trafd1, Ezr, Dlg5, Pglyrp3, Fam3a, Oas1f, Nr1h3, Lax1, Klrk1,
Padi2, Znrf4, Adora1, Ccl2, Ccr2, Serpinb9h, Inpp4b, Gdf15, Tbx21, Tmem131l, Ascl2, Cd59b, Bpi, Hc, Dtx1, Lpxn, Susd4, Smad6, Rc3h1, Vsig4, Nlrp4a, Il17d, Samsn1, Twsg1, Cd24a,
Pdcd1, Nckap1l, Clec2g, Fgr, Il20rb, Ubash3a, Smcr8, Erbb2, Cd68, Scrib, Ccr1, Cbfb, Gpr68, Cptp, Fgl1, Ildr2, Trim65, Prkar1a, Gimap5, Pf4, Sarm1, Gli3, Ltf, Il4ra, Ttll12,
Cd37, Gpr55, Lrrc14, F2rl1, Rhbdd3, Mcoln1, Cx3cr1, Sfn, Ythdf3, Dtx4, Stac2, Ripor2, Ccl3, Gpr137b, Ins1, Kitl, Slamf1, Cd160, Cd55, Cd5, Parp3, Irf1, Prkdc, Loxl3, Samhd1,
Stap1, Runx1, Lao1, Il2, Mettl3, Dusp22, Ptpn11, Fcrlb, Tbc1d10c, Tnfaip3, Irf4, Csnk1a1, Cd274, Adcyap1, Pilrb1, Igf1, Abr, Ins2, Ythdf2, Ypel4, Anxa1, Fyn, Dcst1, Mapk3, Dhx58,
Bmp4, Cartpt, 4930438A08Rik, Masp1, Il27ra, Fadd, Ywhag, Btk, Klre1, Zc3h8, Foxf1, Tyro3, Hspa8, Nbl1, Ppt1, Klrb1b, Peli1, Eif4e2, Col3a1, Prdm16, Ywhaz, Cd84, Pde5a, Zc3h12d, Mul1,
Fbxo38, Nlrp4e, Fer, Lgals3, Cnr2, Il2ra, Calca, Ddx39a, Inpp5d, Axl, Smpdl3b, Nlrp6, Gata2, Ifng, Mdk, Sh2d1a, Lrrc32, Tgfb2, Trim31, Klhl22, Slamf8, Milr1, Zbtb7b, Zdhhc12, Trem2,
Nf1, Fbxo7, Gimap3, Znfx1, Klrd1, Foxp3, Lilrb4a, Nectin2, Pomc, Parp1, Mfhas1, Tspan6, Pias3, Fcer1g, Smim30, Ubash3b, Hlx, Stat5a, Il13ra2, Ptger2, Npy, C1qc, Adar, Xcl1, Aars2,
Gcsam, Pld4, Rag2, Serpinb9f, Pla2g2f, Gfer, Cbl, Dgkz, Cd74, Fn1, Vsir, Cd200l2, Tarm1, Arg2, Smpdl3a, Cst7, AI182371, Clec12b, Tnf, Peli2, Tapbpl, Tnfaip8l2, Tap2, Rnf115, Erfe,
Cd86, Rabgef1, Clec12a, Lgals1, Ubqln1, Sox11, Ppp6c, Zfp608, Enpp3, Csk, Marchf5, Igf2, Nlrc5, Pcbp2, Lyplal1, Slfn1, Lrrc17, Pla2g2d, Sftpd, Itch, Ptgs2os, Nlrx1, Cul5, Hmgb3, Nfkbil1,
Lgr4, C4bp, Gpatch3, Id2, Selenos, Prdx2, Tax1bp1, Vpreb3, Ceacam1, Spsb3, Cd22, Lyar, Adgrf5, Adtrp, Gpx2, Clu, Nlrc3, Tyrobp, Fbn1, Parp14, Otud4, Lyn, Gper1, Appl1, Phpt1,
Glmn, Btrc, Hspa9, Olfm4, Itpripl1, Bank1, Cxcl12, Ccl21b, Cd59a, Arg1, Btnl2, Vtcn1, Usp18, Il1rl1, Cldn18, Ndfip1, Nectin4, Tspan32, Clec4g, Atg12, Lamp2, Cd300lf, Akt1, Bst2, Smad7,
Stat6, Gnrh1, Ptprj, Cgas, Foxj1, Cd46, Taok3, Grem1, Npy1r, C9orf72, Abhd17a, Elf1, Alox15, Zfpm1, Ufd1, Ctsg, Cr1l, Ptprc, Nr1d1, Syt11, Npy5r, Ranbp2, Grn, Tgfb3, Oas1h,
Socs6, Cd72, Mc5r, Nlrp4b, Wdr41, Gpam, Tmbim6, Nploc4, Cdkn2a, C1qbp, Sh2d1b1, Apoa2, Cd300a, Rc3h2, Ccl25, Mtor, Sfrp1, Gal, Pim1, Cd200l1, Dusp3, Tcta, Mkrn2, H2-Oa, Thbs1,
Grb2, Lgals9, Smurf2, Ccl28, Tap1, Ccl21a, Stat2, Ldlr, Crtam, Atg5, Lrch1, Serpinb9g, Sirt2, Mertk, Rin3, Zp3r, Sh2d1b2, Ctnnb1, Cd80, Abhd8, Rnf39, Il10, Hmox1, Qki, Siglecg,
Pla2g5, Nrarp, Usp15, Tnfrsf14, Btla, Cd69, Pvrig, Src, Gps2, Rictor, Pawr, Cdk6, Ticam2, C5ar2, Rnf125, Mia3, Irgm2, Serping1, Mmp28, Serpinb9b
